absent lateral semicircular canal
Mus musculus, Mouse Genome Informatics, Mammalian Phenotype annotations of single-gene genotypes

absence of the lateral long bony tube of the labyrinth that is involved in the sense of balance

Identifier: MP:0003161
Parent terms: is a abnormal lateral semicircular canal morphology

Genes whose perturbation gives this phenotype (16):
- Bmp4 (bone morphogenetic protein 4): Bmp4<tm1Blh>/Bmp4<+> PMID:20233579
- Chd7 (chromodomain helicase DNA binding protein 7): Chd7<Whi>/Chd7<+> PMID:15916118; Chd7<Gt(S20-7E1)Sor>/Chd7<+> PMID:17334657
- Crsl: Crsl/Crsl<+> PMID:15916118
- Eya1 (EYA transcriptional coactivator and phosphatase 1): Eya1<bor>/Eya1<tm1Rilm> PMID:18678597
- Fign (fidgetin): Fign<fi>/Fign<fi>
- Gbx2 (gastrulation brain homeobox 2): Gbx2<tm1.1Mrt>/Gbx2<tm1.1Mrt> PMID:15829521
- Gli3 (GLI-Kruppel family member GLI3): Gli3<Xt>/Gli3<Xt> PMID:6049666
- Hmx3 (H6 homeobox 3): Hmx3<tm1Ebo>/Hmx3<tm1Ebo> PMID:9389661
- Ntn1 (netrin 1): Ntn1<Gt(IRESBetageo)1Pgr>/Ntn1<Gt(IRESBetageo)1Pgr> PMID:10654596
- nv (Nijmegen waltzer): nv/nv
- Otx1 (orthodenticle homeobox 1): Otx1<jv>/Otx1<jv>; Otx1<tm3(OTX2)Asim>/Otx1<tm3(OTX2)Asim> PMID:10068635; Otx1<tm1Asim>/Otx1<tm1Asim> PMID:10068635; 1 more
- Pv (pivoter): Pv/Pv<+>
- Shh (sonic hedgehog signaling molecule): Shh<tm1Chg>/Shh<tm1Chg> PMID:12231626
- Six1 (sine oculis-related homeobox 1): Six1<Cwe>/Six1<Cwe> PMID:19389353
- Tbx1 (T-box 1): Tbx1<tm1Bld>/Tbx1<+> PMID:19855134
- Zeb1 (zinc finger E-box binding homeobox 1): Zeb1<Tw>/Zeb1<Tw> PMID:21980308; Zeb1<tm1.1Ajg>/Zeb1<tm1.1Ajg> PMID:21980308
